Phenotype: Onycholysis of distal fingernails
Species: Homo sapiens
Database: Human Phenotype Ontology gene annotations
Description: Detachment of the distal fingernails from the nail bed.
Identifier: HP:0008400
Synonyms: Detachment of outermost fingernails
Parent terms: is a Onycholysis of fingernails

Genes with this phenotype in their diseases (1):
- ITGB4 (integrin subunit beta 4): epidermolysis bullosa, junctional 5A, intermediate (OMIM:619816, 1/1)
